decreased 6,7-dimethyl-8-ribityllumazine synthase activity
Schizosaccharomyces pombe, PomBase single-locus phenotype annotations

A molecular function phenotype in which the observed rate of 6,7-dimethyl-8-ribityllumazine synthase activity is decreased.

Identifier: FYPO:0002809
Synonyms: reduced 6,7-dimethyl-8-ribityllumazine synthase activity
Parent terms: is a decreased catalytic activity; is a abnormal 6,7-dimethyl-8-ribityllumazine synthase activity

Genes whose perturbation gives this phenotype (1):
- rib4 (6,7-dimethyl-8-ribityllumazine synthase): rib4-W27H (amino_acid_mutation, Not assayed or wild type, Enzyme assay data) PMID:11856310; rib4-W27G (amino_acid_mutation, Not assayed or wild type, Enzyme assay data) PMID:11856310; rib4-W27I (amino_acid_mutation, Not assayed or wild type, Enzyme assay data) PMID:11856310; 1 more
